Salmonella enterica subsp. enterica serovar Enteritidis str. 2009K0958: curated Gene Ontology annotations
Source: UniProt-GOA
Evidence codes: ISS sequence or structural similarity

protein-arginine N-acetylglucosaminyltransferase activity (molecular function, GO:0106362)
- sseK1 (Protein-arginine N-acetylglucosaminyltransferase SseK1): enables, ISS

extracellular region (cellular component, GO:0005576)
- sseK1: located in, ISS
